Phenotype: unilateral cleft upper lip
Species: Mus musculus
Database: Mouse Genome Informatics, Mammalian Phenotype annotations of single-gene genotypes
Description: a non-midline cleft occurring on only one side of the upper lip
Identifier: MP:0031447
Synonyms: one sided cleft upper lip; one-sided cleft upper lip; unilateral cheiloschisis
Parent terms: is a non-midline cleft upper lip

Genes whose perturbation gives this phenotype (4):
- Tbx10 (T-box 10): Tbx10<Dc>/Tbx10<Dc> PMID:5297683
- Gli3 (GLI-Kruppel family member GLI3): Gli3<Xt-3H>/Gli3<Xt-3H> PMID:5806166
- Tmem107 (transmembrane protein 107): Tmem107<tm1Lex>/Tmem107<tm1Lex> PMID:28954202
- Zeb1 (zinc finger E-box binding homeobox 1): Zeb1<Tw>/Zeb1<Tw> PMID:13539273; Zeb1<Tw>/Zeb1<Tw> PMID:10669096; Zeb1<Tw>/Zeb1<Tw> PMID:11776395
